D-Levofloxacin
Homo sapiens, Probes & Drugs

Targets (5):
- ALDH1A1 (aldehyde dehydrogenase 1 family member A1): biochemical pActivity 5.15
- CHRM1 (cholinergic receptor muscarinic 1): biochemical pActivity 5.45
- HPGD (15-hydroxyprostaglandin dehydrogenase): biochemical pActivity 5.6
- HSD17B10 (hydroxysteroid 17-beta dehydrogenase 10): biochemical pActivity 4.95
- KDM4E (lysine demethylase 4E): biochemical pActivity 5.3
